regulation of nucleocytoplasmic transport
Gallus gallus, Gene Ontology annotations

Any process that modulates the frequency, rate or extent of the directed movement of substances between the nucleus and the cytoplasm.

Identifier: GO:0046822
Parent terms: is a regulation of intracellular transport
Regulates: regulates nucleocytoplasmic transport
Child terms with annotated genes: regulation of protein import into nucleus (30); negative regulation of nucleocytoplasmic transport (14); positive regulation of nucleocytoplasmic transport (35); regulation of protein export from nucleus (16); regulation of RNA export from nucleus (10); regulation of ribosomal subunit export from nucleus (1)
Aspect: biological process
Evidence codes: IEA electronic annotation

Genes annotated directly (2):
- NUP214 (nucleoporin 214): involved in, IEA
- TMEM53 (transmembrane protein 53): involved in, IEA

Further genes annotated to more specific terms (54):
- AKAP8L (A-kinase anchoring protein 8 like)
- BAG3 (BCL2 associated athanogene 3)
- BARD1 (BRCA1 associated RING domain 1)
- CAMK1 (calcium/calmodulin dependent protein kinase I)
- CD36 (CD36 molecule)
- CDH1 (cadherin 1)
- CHP1 (calcineurin like EF-hand protein 1)
- CPSF6 (cleavage and polyadenylation specific factor 6)
- ECT2 (epithelial cell transforming 2)
- EP300 (E1A binding protein p300)
- FAM76B (family with sequence similarity 76 member B)
- FERMT1 (fermitin family member 1)
- GAS6 (growth arrest specific 6)
- HCLS1 (hematopoietic cell-specific Lyn substrate 1)
- HDAC3 (histone deacetylase 3)
- HYAL2 (hyaluronidase 2)
- IPO5 (importin 5)
- IWS1 (IWS1, SUPT6H interacting protein)
- JUP (junction plakoglobin)
- KHDRBS1 (KH RNA binding domain containing, signal transduction associated 1)
- MDFIC (MyoD family inhibitor domain containing)
- MLLT6 (MLLT6, PHD finger domain containing)
- NEDD4 (NEDD4 E3 ubiquitin protein ligase)
- NRDE2 (NRDE-2, necessary for RNA interference, domain containing)
- NSUN2 (NOP2/Sun RNA methyltransferase family member 2)
- NUP153 (nucleoporin 153)
- PARK7 (Parkinsonism associated deglycase)
- PIK3R1 (phosphoinositide-3-kinase regulatory subunit 1)
- PIK3R2 (phosphoinositide-3-kinase regulatory subunit 2)
- PRKD1 (protein kinase D1)
- PRPF4B (pre-mRNA processing factor 4B)
- PTPN14 (protein tyrosine phosphatase non-receptor type 14)
- PTPN22 (protein tyrosine phosphatase non-receptor type 22)
- RAB23 (RAB23, member RAS oncogene family)
- RAN (RAN, member RAS oncogene family)
- RANGAP1 (Ran GTPase activating protein 1)
- RAPGEF3 (Rap guanine nucleotide exchange factor 3)
- RBM22 (RNA binding motif protein 22)
- RIOK2 (RIO kinase 2)
- SETD2 (SET domain containing 2)
- SFN (stratifin)
- TARDBP (TAR DNA binding protein)
- TPR (translocated promoter region, nuclear basket protein)
- TRIM28 (tripartite motif containing 28)
- UBR5 (ubiquitin protein ligase E3 component n-recognin 5)
- UFM1 (ubiquitin fold modifier 1)
- UHMK1 (U2AF homology motif kinase 1)
- WNK1 (WNK lysine deficient protein kinase 1)
- XPO4 (exportin 4)
- YWHAB (tyrosine 3-monooxygenase/tryptophan 5-monooxygenase activation protein beta)
- YWHAE (tyrosine 3-monooxygenase/tryptophan 5-monooxygenase activation protein epsilon)
- ZC3H12A (zinc finger CCCH-type containing 12A)
- ZIC1 (Zic family member 1)
- ZPR1 (ZPR1 zinc finger)
